Organism: Bos taurus
Source: Gene Ontology annotations
Aspect: biological process
Evidence codes: IEA electronic annotation

Genes annotated directly: involved in, IEA (5):
- CNOT1 (CCR4-NOT transcription complex subunit 1)
- CNOT3 (CCR4-NOT transcription complex subunit 3)
- CNOT2 (CCR4-NOT transcription complex subunit 2)
- HOPX (HOP homeobox)
- HAND1 (heart and neural crest derivatives expressed 1)

GO term: trophectodermal cell differentiation
The process in which a relatively unspecialized cell acquires the specialized features of a trophectoderm cell.
Identifier: GO:0001829
Synonyms: trophectoderm cell differentiation
Parent terms: is a cell differentiation; part of blastocyst formation
